# NONMMUG000376

Organism: Mus musculus
Source: miEAA, NPInter mature

microRNAs (13):
mmu-miR-130b-3p, mmu-miR-196b-5p, mmu-miR-301a-3p, mmu-miR-301b-3p, mmu-miR-34b-5p, mmu-miR-34c-5p, mmu-miR-449a-5p, mmu-miR-449b, mmu-miR-449c-5p, mmu-miR-6341, mmu-miR-6382, mmu-miR-6389, mmu-miR-721
